Organism: Homo sapiens
Source: miEAA, GO Annotations indirect mature

microRNAs (2):
hsa-miR-193b-3p, hsa-miR-331-3p

microRNA set: alpha-N-acetylgalactosaminidase activity (GO:0008456)
